Transcription factor: ZNF418 (zinc finger protein 418)
Species: Homo sapiens
Database: DoRothEA, low-confidence levels D and E
Confidence scale: A (highest, curated) to E (lowest, predicted from motifs or co-expression)

Confidence E, positive mode of regulation (525):
ZNF671 CFAP251 BMF ZNF415 LCA5L SLC39A11 MID1 ZNF417 HDAC3 AOC1 MKS1 MIPEP GHRHR TMEM161B SCRN1 DENND3 REXO1 TMEM70 RPP21 HPGDS POGZ SLC4A3 SLC25A46 SUPT20H MLH1
AKR1C2 PRRT3 GPR155 LMOD2 ARHGAP33 ZNF677 HDAC8 CGREF1 APRG1 UFSP2 PHACTR3 COX6C SKP2 ZNF135 ANK2 FAM135A JPT1 ZNF551 CCDC88B THUMPD3 SEMA4D GUCY1A1 SYNRG SYAP1 SLC3A1
TAF8 NAT1 SPDEF GBP3 YLPM1 MIS12 ARHGEF9 PHF2 KANSL1L NCAPD3 ZNF436 ENO1 DGKZ PCIF1 TMEM14C GSAP STX1A SYNPO TDRD1 PKD1L1 ZNF80 GUK1 ROBO2 DLG4 DMXL1
ANO4 DENND1C TNS1 ARHGAP11B TFEB SNAP29 ZNF790 ZNF157 SP6 LTB4R2 RIC3 PPP1R3F ANO6 TMEM181 HES6 VAV3 HPS3 LCE3A PDZK1IP1 GLRA2 SLC35D4 PARP2 KALRN ZMIZ1 SNX24
EPN2 APOBEC3H DMTN VSTM2A ZCCHC12 RCOR3 ZNF544 ASPA SOS1 PTPN7 GPATCH1 ZNF491 RBPMS ZNF528 ZNF225 ZNF875 RIN1 HNRNPUL1 LRCOL1 GGACT GTF2IRD1 NR2C1 CCDC191 HSD17B4 ANKRD36
SFI1 MARK2 ANTXRL THRAP3 JUND KIAA0930 IMPA2 ZNF154 SCN11A PRG3 MSI2 RPS6KA5 MAGEF1 PAM ZNF256 ZCCHC18 MAGEH1 STK32C VN1R1 OR52K2 SLC29A4 COXFA4L2 SLC12A8 ZNF692 FYRD1
TBX19 BNC2 NARF ARMCX4 CD37 GTF2A1 AOAH SPTLC3 PRPF3 DCTN1 EMSY GTF2IRD2B MYLK2 GPLD1 LRRIQ1 MCF2L TNRC6C LZTS1 QNG1 RSPO1 TGFB1I1 HOXB3 L3MBTL1 MDH1 SCTR
FHOD3 GP9 KCNN2 KDM2B RNF144A PIGR TMEM91 ZNF333 PTGS1 FIRRM PITPNM2 PAGE4 CFHR2 ZNF519 ZNF776 ADCY8 RPS6KA1 FXYD7 ARHGEF2 SPAG11A SERINC4 ZNF419 MINAR1 ZNF382 USP7
RFPL2 CARHSP1 MYOM3 SLC37A4 LRRC2 SLC25A47 ZCCHC13 WSCD1 MDH1B DSTN OSGEP CHD5 EDNRA TPM3 ZNF251 MEI4 ZNF773 CCDC7 NLGN1 XAB2 CIRBP EZH1 ZNF814 KPLCE OPALIN
PLA2G2A SHC4 TGFB3 NICN1 ALPP PDE10A FCGBP DOP1A PRKAG3 MFSD2B ZFP28 UBE2D3 MRO SCG5 KMT2B TRIM26 CUZD1 CMTM6 POLR2M GTF2IRD2 EIF3B ZP1 FBXL17 ZNF793 GALNT8
ZNF839 SCNN1A PTPN3 LDAH RCAN3 PHETA2 MECR ZNF577 KRTAP9-4 THPO TMEM50A PRUNE2 GNGT2 ZNF606 TTC17 LRP2 TMEM210 CYP2D6 ZNF226 IPO13 IRGM STOML1 FPGT-TNNI3K LINC02693 ELL3
ANO3 ZKSCAN3 LYRM9 DNAJC28 HSP90AA1 EPB41L3 ZNF76 IQGAP2 NLRP8 ARHGAP17 ZNF10 INPP5K ZNF19 PTX4 FOXO4 SYNGR3 ALDOA ZSCAN18 ZNF365 HNRNPDL RTTN CLSTN3 METTL15 REPS1 SYCP2L
NPHP1 MVB12B SARS2 CHD9 ZNF358 SNRNP200 PER3 H2BC9 ZMAT1 ARL4A RNFT2 LARP1B PDYN CLASP2 RCHY1 NKTR OSBP BMP1 ARVCF SETD4 PRR14L CCDC159 ZNF823 ZNF134 SPRING1
SCARB2 H3C7 PLOD2 ALPG DERL2 PALD1 RUVBL1 JPH2 CNOT3 CDKN2A CDH18 DHRS9 ABCC11 SOWAHA ERI3 FDFT1 POU2F1 WDR35 SLC9C1 ZNF211 IGSF21 HDDC2 CAMTA2 SPAG11B NLRC5
HYPK BBS4 SENP6 ABCA13 ZNF461 FAM13A PTCD3 RPRD2 ASB2 DNAH10 GPM6A MACF1 GABRA1 ALG6 NAA60 UROS LCE3B ZNF48 FOXP1 NUF2 DUS1L PDE6B AIM2 CYP2D7 TP63
ST6GALNAC5 PIGG SPECC1 TMED2 LDLRAD4 BEND7 PGPEP1L SLC35C1 CNGA4 GSC HEMGN CX3CR1 ZNF345 RASGRP2 ZDHHC4 HAVCR1 ZNF662 REEP1 CRIP2 ZNF549 CBLL1 PAAF1 SF3A1 ANKAR SWT1
PATL2 OR2T12 NOL3 TMEM86B PLA2G4A GPAT4 CLN6 NDUFA9 WDR6 C2CD4B MAN2A2 CELF3 EFCAB14 IKZF3 CNTNAP5 SLC8A2 TLCD4 SLC9A8 NFATC4 ZIK1 ENOPH1 SRPK3 IKZF4 C22orf31 KRTAP9-3
ZNF17 TYRP1 ALDH3A1 CPB1 PAQR6 IGFBP4 FAM120A GABRA3 PET100 SACK1H AMT ZNF518A C8orf44 SOAT1 GLIPR1 PLCL2 HPS4 TDRD10 TMEM14B MMEL1 XTBD1 ZNF586 CFHR1 CDHR3 SLC39A4
CPM TTC32 NLRP7 MOGAT3 PCDHA9 WASHC1 NCAM2 ACY3 PCSK1 PDC TLE3 FRAS1 DENND2A ADGRG7 SLC6A17 WFDC8 SLC2A6 FABP9 BCOR CAPG DIAPH3 FCRL3 MTBP SMTN CFD
ZNF229 PHLDB1 WDR46 NTRK2 ACKR1 BIVM TSTD2 MRPS12 TARBP1 YARS1 GLT8D1 CEP63 CBX7 TMSB15A BTBD8 AVIL TANGO6 NRXN3 ATP11B CARMIL3 NRDE2 STK25 LIMS2 DCAF8 ARIH1
ZFP30 ZNF883 LGI4 ZNF736 SUCLG2 INSL5 CD207 SPTB SPEG OR2Z1 GON4L PPOX SLC60A1 ATXN7L1 PGS1 ZNF568 CENPC CASS4 AKAP13 POLR3GL VPS26B ZNF530 DDX20 ELF1 MAP3K7CL
